Gene set: PMC4332855 F3
Species: Homo sapiens
Database: Enrichr library PFOCR Pathways 2023
Study: PMC4332855
Set type: genes read from a pathway figure of a published paper
Resource: https://pfocr.wikipathways.org/

Genes (14):
- CARD9 (caspase recruitment domain family member 9)
- CLEC7A (C-type lectin domain containing 7A)
- DOCK8 (dedicator of cytokinesis 8)
- IL12RB1 (interleukin 12 receptor subunit beta 1)
- IL17A (interleukin 17A)
- IL17F (interleukin 17F)
- IL17RA (interleukin 17 receptor A)
- IL1B (interleukin 1 beta)
- IL22 (interleukin 22)
- IL22B
- IL6 (interleukin 6)
- S100A9 (S100 calcium binding protein A9)
- STAT1 (signal transducer and activator of transcription 1)
- STAT3 (signal transducer and activator of transcription 3)
